# lysine transport

Organism: Aspergillus nidulans FGSC A4
Source: Gene Ontology annotations
Aspect: biological process
Evidence codes: IEA electronic annotation

The directed movement of lysine, 2,6-diaminohexanoic acid, into, out of or within a cell, or between cells, by means of some agent such as a transporter or pore.

Genes annotated directly (1):
- ANIA_10804 (battenin family protein): involved in, IEA

Further genes annotated to more specific terms (1):
- ANIA_10338 (putative amino acid transporter)

Identifier: GO:0015819
Parent terms: is a basic amino acid transport; is a L-lysine transport
Child terms with annotated genes: L-lysine transmembrane import into vacuole (1)
